Organism: Homo sapiens
Source: HGNC gene groups

Members (6):
TMSB15B, TMSB4Y, TMSB10, TMSB15A, TMSB15C, TMSB4X

Gene group: Thymosin beta family
The Thymosin betas are a family of highly conserved polar 5 kDa peptides originally thought to be thymic hormones. Thymosin beta 4 as well as other members of this ubiquitous peptide family were identified as the main intracellular G-actin sequestering peptides, being present in high concentrations in almost every cell. Thymosins betas bind monomeric actin in a 1:1 complex and act as actin buffers, preventing polymerization into actin filaments but supplying a pool of actin monomers when the cell needs filaments. References: PMID:11311852.
Identifier: HGNC group 3784
